MKN1 STOMACH TenPx14
Homo sapiens, Enrichr library CCLE Proteomics 2020

Set type: proteins with high abundance in a cell line or tissue by mass spectrometry
Resource: https://portals.broadinstitute.org/ccle

Genes (542):
COL5A1, SLC26A11, PRKAR2B, FBLN2, TRANK1, BCL3, SOS1, RBFA, TLN1, ZNF566, TPPP, KICS2, HAUS5, TECPR2, ANKH, LY6D, TPM4, MAP3K3, SNX21, RWDD3, TBC1D15, ICOSLG, INPP1, NHERF2, GPRASP1,
TRAF4, GAS2L1, CDC23, VPS26C, AKAP13, S100A6, PABIR2, CLIC3, PRAG1, NOS1AP, SHB, AHNAK2, MYO18A, TNS3, ABCB8, DENND6A, MAOB, FBXO4, ADAMTS5, ONECUT2, LZTFL1, HECW2, DGKQ, CCDC91, CARMIL1,
FBXL12, ARHGEF3, ABLIM3, CAST, DNM2, RNF123, STX1A, PIAS2, TCEAL5, SMG6, CLTCL1, CAPN2, KLF4, JPH3, CNOT4, ULBP2, CHMP5, OTULIN, CHRAC1, TOM1L2, IRF1, JMY, GDA, ACSL1, HLCS,
EPPK1, KLHL27, TUBB4B, PIK3CA, CCDC60, STK33, FANCF, PDLIM3, KLF3, ASAP1, TP53, ZYX, SHARPIN, IFI35, UBXN2A, CRIP2, PTAR1, CASP4, RIPK4, RASSF8, ZSWIM8, TRIM47, NMI, KLK8, NHSL2,
CDK18, RIOK3, CYRIB, CEMIP2, POC5, UBA7, VPS35L, ARFGEF2, ADAMTS3, CLIP2, NCKAP5L, TPD52L2, MARK3, CARS1, IRAK1, MPPED2, CEP104, ZFYVE21, PTPA, AHSA1, GNE, TNFAIP1, SNED1, PGM1, MITF,
ADSS2, TNS1, ARPC5L, GKAP1, IGFBPL1, YTHDF3, MTMR9, WRAP73, ELFN2, RARG, AMN1, PTGIS, LASP1, ADSS1, EZR, MAP2K3, ANKRD27, BCAT1, NPTXR, EIF4G3, HSPA12A, DIP2B, ATXN3, RNF150, GABPB2,
WWC3, LGALS3, LTN1, ARHGAP26, TTPAL, GSPT2, C1QTNF6, OPTN, CD14, GPCPD1, HIVEP2, ARSG, MYD88, RPS6KA2, AQP1, ANGPTL2, R3HDM2, ADGRE5, IL15RA, WDR62, TTC1, MAP4, FABP6, ADGRB1, CARM1,
CT47A1, GRAMD1A, HSPA4, MUM1, ATR, CIT, LRCH1, UBE2Z, VASN, ETF1, USP4, RPS6KA3, TNFAIP2, VIPAS39, ABLIM2, LSM10, EPG5, CAPNS1, ASAP3, RTCA, KRAS, GLI1, GSDMD, FBXW9, S100A4,
CDC42BPB, CCN3, DHX35, NAGK, TTC39C, RAF1, PLCB3, INPP5E, LRRC31, RHPN2, TM7SF3, TRIO, ALMS1, OSBPL7, ERGIC3, DIS3L2, RAD23A, COPS2, SH3GLB1, EEF2K, FBXL4, WDR41, VCY, S100A13, CA5B,
HGH1, COA8, PPP1R14A, MAPKAP1, PHLPP1, NUDT19, CASP5, ZNF696, CAMK1D, SPSB2, KANK4, FAM120A, LRSAM1, CAPG, C1orf226, TWF1, MXRA5, RRAD, FER1L6, PGLS, NMT1, SYNPO, SGMS2, MGAM, SETD3,
LRCH2, RIN2, TLN2, CSE1L, ARMCX4, AP1G2, CHRNE, MALT1, CD38, INVS, GBP2, TRPC4AP, TRIP13, BMAL1, PALM2AKAP2, OTUD4, SREBF1, SLC22A5, TPPP3, EZHIP, CDK5RAP2, TBCCD1, NNMT, PEX5L, C9orf85,
DDX12P, TBCB, NATD1, ELAC1, KLHDC7A, BOK, ZER1, HDHD2, CSRP1, MTM1, CAMSAP1, PDCD5, LUM, MAP1S, PRKAG1, MCRIP2, CASTOR2, MYL9, GLI2, AGFG1, AGAP3, ACYP2, SEMA6B, COL5A3, TUBA4A,
SYN1, AMER1, DICER1, CASP8, KLHL42, CDK5, ZYG11B, TMEM65, BRSK1, TBX1, MAP7D2, ATG16L1, WDR13, PYCARD, DDX11, PALMD, FAM222B, COLGALT1, TUBB2B, PRKAG2, TAGLN2, USP19, PRUNE2, BIRC6, STAU1,
DIAPH1, AP3B1, ZNF622, ESYT2, MAPKBP1, PTK2, PPP1R3F, IPO8, RABGAP1, APPL1, HARS1, SLC25A46, CD70, ATP6V1C2, ITGA3, PTEN, CPTP, GFUS, TRMT44, SOCS6, TWF2, AP3S1, LDLRAP1, STAT3, MYO1G,
SAMTOR, PPP2R1B, TBC1D13, CCDC66, TEX11, KLHL5, ZNFX1, EHD4, MAF, ANXA8, PGBD3, ARF5, ATXN1, PXN, SH3BP4, THBS3, SPAG16, ETFRF1, CNTNAP3B, TENM4, GFPT2, TGIF2LX, FBXO17, JPH2, PRKAA1,
MYADM, CAPN7, KLK6, RTTN, CDO1, PNPLA8, GSKIP, KLHL12, YWHAB, UBAP1, CRACDL, CAB39, RNH1, CDC37, PEPD, GPI, TFAP2A, ITPR2, PTPDC1, MYG1, RNF145, GLI4, CRIP1, PPP2R5C, TSNARE1,
RNASEL, DAAM1, KLK7, TRAPPC5, ZDHHC14, HRAS, RHOBTB3, AHNAK, GTSF1, ZNF66, CEP89, IL18, TRAPPC14, PRR5, TOX2, EFNB3, PAN2, ABCC8, NME7, PRRG1, TNXB, GARRE1, MDM2, MTRR, CARD19,
ARPC1B, PROSER2, LCMT2, NCBP1, SARM1, TES, COL6A1, PDE5A, PDLIM1, ZNF507, SAGE1, SLC6A9, GAPVD1, RBM38, ROR2, SHROOM4, ALPP, UBLCP1, CASP10, FLNA, SGTB, C1QL1, DNAJC30, GAGE3, NRAS,
WNT11, GPRIN2, LANCL1, CPAP, MGLL, SH3BGRL3, RARS1, WDR54, AGFG2, VAV2, CTIF, MTF1, FLII, VCX3B, SIK2, STK38L, MAP3K2, VAT1L, YKT6, WDR1, MTPN, XAGE2, ASAP2, HRH1, FBXL18,
ZBED8, S100A3, PGM2L1, UXT, PNMA5, RPS6KA4, KCP, YIF1B, ASS1, SERPINB5, UNC119, STK17B, LIAT1, DNM1L, PAAF1, L1CAM, CSF1, NIBAN2, TSC2, MTMR6, TXN, STXBP5, YWHAG, ANKRD52, NAA15,
CD99L2, ADAMTS15, UBE2V1, UBE3C, C19orf33, PDLIM5, ARHGEF5, CUL1, PPFIBP1, TCP11L2, CUL3, DPYSL3, GDE1, ALAD, KAZN, CYP3A4, PTPN23, ATG12, SAMD9, MOCS3, CAPZA2, PODXL, UNC13A, TGFB1I1, RPS6KA5,
HNMT, SPAG5, ARPC4, PLEC, IVNS1ABP, NXF2, FKBP15, FRMD3, MOB2, CADM3, CCDC93, SACS, MUC16, NFATC2, TPM2, ABCA1, CABLES1
